PHF6 (PHD finger protein 6)
Homo sapiens, TransmiR v3, ChIP-seq

Level 1: binding at a predicted promoter (7):
- hsa-mir-10396a
- hsa-mir-10401
- hsa-mir-3648-1
- hsa-mir-3648-2
- hsa-mir-663a
- hsa-mir-6724-1
- hsa-mir-6724-3
